Organism: Homo sapiens
Source: Harmonizome dataset HMDB Metabolites of Enzymes
Set type: metabolite
Association: protein-metabolite associations by manual literature curation
Measurement: association by literature curation

Genes (34):
PLB1, LIPE, MOGAT3, APOA4, PNLIPRP2, APOA1, DGAT1, PNPLA4, CEL, LIPF, APOA5, CPT1A, CES1, CD36, APOB, MOGAT1, PNLIP, P4HB, PNPLA3, CPT1B, LPL, APOC3, LIPA, LIPG, DGAT2,
MGLL, MTTP, APOE, SLC27A1, PNLIPRP1, LIPC, CETP, MOGAT2, CPT2

Set: TG(18:0/20:4(8Z,11Z,14Z,17Z)/20:5(5Z,8Z,11Z,14Z,17Z))
Link: http://www.hmdb.ca/metabolites/HMDB45366
